# Schwann cell, Cardiac neural crest

Organism: Mus musculus
Source: CellMarker 2.0
Tissue: Cardiac neural crest
Condition: normal

Marker genes (2):
- Cnp (2',3'-cyclic nucleotide 3' phosphodiesterase): experiment (PMID 34569705)
- Gfra3 (glial cell line derived neurotrophic factor family receptor alpha 3): experiment (PMID 34569705)

Cell Ontology: CL:0002573
Papers: Single-cell transcriptomic landscape of cardiac neural crest cell derivatives during development. EMBO reports 2021 (PMID 34569705)
